Organism: Homo sapiens
Source: Harmonizome dataset DepMap CRISPR Gene Dependency
Set type: cell line
Association: gene-cell line associations by sensitivity of cell line to gene knockdown
Measurement: relative cell proliferation

Genes (716):
ZNF440, OR8B2, ADAM8, ZNF331, PDLIM5, NPTX2, LUZP2, XIAP, TMX4, GLB1L2, PID1, GCDH, ZFAND2A, FUNDC2, CD69, SLC48A1, KCTD13, DOK6, PF4V1, CCDC126, DOCK7, RASSF1, TRPC6, MAP4, ZNF582,
MISO1, GBP2, CYP7A1, LRRC7, OR10W1, OR8D4, KLF6, RETN, OR52J3, BOK, NFIC, PSD3, SPX, OR6T1, KCNG3, NLRP10, LGALS1, GIT2, BRI3BP, DLX1, TMPRSS13, ZNF780A, RECQL, DYDC2, C1orf94,
ZNF48, OSBPL5, RPEL1, TPSD1, TAP1, NLRP6, AKAP9, YTHDC2, CASD1, SEMA3D, METTL21C, STPG1, CMTM3, CACNA2D1, OR8B8, ARHGEF15, C19orf33, EXOC6B, OR12D3, OR51I1, USP2, SMIM10, TRMT13, MYL6, TNIK,
COL24A1, FHIP1A, OR10AG1, MMP13, MARCKS, HECW1, ITGA1, ZNF558, CHGA, ZBTB22, OR52D1, RUNDC1, MMP24, BBIP1, DPEP1, TARM1, PTGS1, SPINK5, AKR1C4, MYH6, OR10R2, SPTBN5, OR14I1, PRSS58, PTBP2,
DAW1, IER2, RNF114, ATAD1, CSNK1G1, DUSP2, PRDX1, SDR9C7, FCGRT, SLC27A4, ATP8A2, FEZF1, ZBTB1, PROM1, HILPDA, PPFIBP1, CTNNA3, OR4C13, ZMYND10, AP4E1, OR10G9, TSPAN13, TDRD5, KIF27, OR4M1,
ANKRD13B, TRAF6, GPATCH2L, ZXDB, PGPEP1, DEFB135, LGALSL, LAMP5, SREK1IP1, GLDC, SYTL2, PRF1, SLC44A3, DNASE2, WIF1, PRAMEF2, NT5C1B, BIRC3, TFAP2C, RCN3, LCNL1, BCL7B, B3GNT9, MYO9B, ARRB1,
OR2A5, REXO5, PTCHD1, DRD2, SLC39A6, ZNF845, OR8B3, CHD6, SCARA5, ZRANB1, TAS2R46, OR4N5, KCNH2, PPP4R3B, P2RX5, ZBTB40, APCS, RBL1, PSTPIP2, TIAM1, CKAP2, ZBTB42, CNTNAP3B, PPL, TET1,
GNAO1, NR2C2, SMPX, KCNJ5, CHRFAM7A, CFAP210, TREX1, MGAT5B, COL5A3, CHD2, STK3, FBXO17, AMDHD2, APOB, TTLL4, PPHLN1, SETD6, KIF20B, RNF31, MB21D2, OSBPL10, TFR2, FRY, RC3H1, BTBD10,
SHISA9, IL20RB, MTHFR, SZRD1, TYR, ZNF638, N4BP1, CYTH2, ZNF770, IL3, MTAP, TRIM49B, VIM, FPR3, LILRA2, VAV3, NAV1, FGF7, PLA2G4B, KRT12, WFDC5, RAP2B, INIP, TMC6, CYP2R1,
MNX1, MAP3K7, GSG1L, EPN2, CASK, TNFSF15, FBXO7, NCOA5, AFM, FOXO3B, CHRDL2, GIMAP8, ZNF419, POU3F3, SPOCK2, EPN3, GREB1, ZBTB33, RAB32, GPSM1, CNIH3, CREBL2, OR52E2, SLFN11, RNFT1,
ZNF575, UQCC5, CREB5, ARHGEF2, SLC25A23, TRAF3, RGS9, KRT85, SEMA4C, ZNF507, TBX3, MORN1, LYG2, GLYR1, OMG, COL6A3, CNTN4, FHIT, GPR101, BMPER, MEIS1, EIF4A2, OTUB1, ST3GAL1, TMEM132E,
PRAMEF1, TRIO, SWI5, PIK3CD, ESD, MYO5C, MPV17L, TOB2, ADAM22, GZMA, TAOK2, RNF19A, ADAMTS20, GCSAML, ZNF286A, ZKSCAN5, SASH1, TMEM35A, ZHX3, KRT81, MYL2, LHFPL7, KIFC1, HCST, TMEM71,
PRSS16, BARHL2, RILPL1, POMT2, MYBL1, ARL3, TMEM273, VAX2, OR2L3, MTCL2, MMP25, ADCY7, VWDE, MAP7D3, OR10AD1, CFAP20DC, CAMK2N1, UBB, HGD, XG, MAST1, ANKS1A, SLFN5, HOXC9, TAS2R43,
OR52N2, C22orf42, ECEL1, CPSF7, TTC5, OR2W1, MON2, TAS2R50, AHNAK2, NOL3, NRGN, ZBTB10, ACER1, TMEM132B, GARIN3, DIO3, EEA1, LUC7L2, CEMP1, MAP3K1, CFAP300, SLC25A18, ASPM, NRL, RMND5A,
NRG1, MYOM3, MIF4GD, DMWD, TAGAP, OR5M10, ZNF768, BRMS1L, CEBPB, AP1S2, PATE4, PPM1L, SPO11, PCDHGC5, MRTFA, ELAVL4, GRID1, MRM1, PRDM16, ABCB11, UGT1A10, EPHA8, RNF115, SOX8, ARHGEF39,
APC, BRAF, SEL1L, CDIP1, FAM161A, SHC4, FEV, FOXN2, CIB3, CCDC110, CD70, PRM2, PACRG, HPS4, CD2, PDZRN3, USP32, JKAMP, SLC17A3, ZNF235, MAP1B, TNRC6B, ILKAP, EFCAB5, CLCC1,
HMGXB4, TNFSF9, FOXJ3, STXBP4, NAAA, PRDM7, OSTN, ZNF829, OSBPL6, PSORS1C1, CNIH4, ALDH1B1, ZNF287, CEACAM5, MYOD1, C19orf25, TRAPPC13, RNF220, TAS2R14, NLRP8, PATL2, GLTPD2, MAPDA, PGK2, TNFSF18,
PALMD, SNTB2, SHROOM4, LCE3A, TLL2, PRODH, SULT1A1, TRIM25, RANBP9, KCNE3, SMIM21, CCDC90B, ZBED8L, NOSTRIN, ZSWIM4, FLOT2, SPAG9, CHRNE, HNRNPH2, PGM1, FA2H, MKI67, ERICH1, SLC5A4, SUGP2,
ZNF354B, FJX1, SSX3, OR4K5, METTL13, PRAME, KRTAP5-5, SLC12A6, NRXN1, CEBPD, PDGFRA, CDK5R2, METTL2A, CD52, HLA-A, MAGED2, FYCO1, OR51B4, MOCS2, KREMEN2, OR2G3, STARD10, RTN4R, CCS, RGS11,
SALL1, RPS6KB1, CRELD1, WDFY1, SULT1C3, XKRX, AHDC1, SLC10A5, DENND2D, CAPN10, MLH3, MAP10, SLC44A2, SLC13A1, SERAC1, RMDN2, ARHGAP10, PHF20L1, PRKAR1A, EYA1, NRG2, IZUMO3, PAEP, CLRN2, ADAMTS4,
OR10A2, KRT14, SRR, GRM2, ZFYVE9, OR5M9, OR5D18, CACNB2, AGBL1, F3, OR5D16, PAIP2, TATDN2, CXCR6, ABCB4, CH25H, DTX1, ACTR3C, ANO3, JPT1, SST, LRRC40, NHLRC4, C11orf86, PDLIM2,
ULK3, CCDC167, HTR3E, COMT, ALDH2, HMGCS2, PRSS38, EPB41L2, AUP1, TRIM9, TMEM62, BIRC2, PTH1R, OR5V1, ICAM3, OR4B1, SLITRK5, PAK2, PTCHD4, PKN1, ITPR2, MAN2B2, ZNF177, NFATC2IP, SLC47A2,
ECH1, IL33, ZNF304, ZDHHC1, TK1, GFOD1, FRMD5, TMEM25, RTBDN, ASB17, OR51E1, AQP5, SLC25A34, RAB3IP, PLEKHO1, ZEB2, NR1H4, CNTLN, C1QTNF4, TRAF2, YLPM1, PRPS1L1, NXPE4, KRTAP6-2, H1-8,
ZBTB44, DNAH10, GALR3, ZNF791, LILRB3, AVPR1A, VPS29, ZNF266, SPDYA, ZNF611, TNFRSF13C, SPNS1, SIRT7, UNC119B, ZNF484, MYLK4, RAB3GAP2, VPS36, NKX3-1, CDK20, TNK1, CPPED1, A3GALT2, HOXC13, PTRH2,
DNAJC4, HFM1, CNTN1, PMVK, ODF4, DNAAF8, SLC3A1, SLC6A9, ZNF408, NUFIP2, SLC7A7, GLYATL3, BECN1, TMEM225, MEOX1, GIT1, CCL8, RAB1A, MAPK8IP1, ZNF560, ZNF816, DPY19L3, CGB7, ZNF554, MARK1,
OR52E8, CIROZ, SLA2, BDH1, ENHO, APLP2, ROPN1, CD40, NUDT12, GLIPR1, WBP2, TROAP, LAMTOR5, CAPS2, SLC44A5, TSPAN2, MATR3, SNX6, SEMG1, SVBP, TLR4, USP43, TOR1AIP1, DNAH3, TRIM63,
BMAL1, C8orf58, PTGR1, MUC7, SH2D4B, ERI2, TRIM6, PANX1, SLC35G2, NMS, ZEB1, OR9G4, S100A14, MYH13, SIPA1L3, SLC4A1, KCNA7, CEL, VCL, METTL25, IRX5, ZNF585A, TMEM123, CCNDBP1, EDF1,
TTC3, FXYD6, THSD7A, OR10A3, FARP2, CYB5R4, MMAA, IL23R, OR6C1, LIN7C, DCAF8, DEFB113, IL20RA, OOSP2, RPL10L, SLC39A10, LILRA5, OR4N2, CHN1, OR4D5, COL2A1, KRTAP9-9, ZNF263, PMS1, ARHGAP19,
EEF1E1, ZNF587, ATG4B, FAM43B, ZC3H14, CD55, DMRTB1, LPO, PCDHA6, CDKL3, CBLN4, SLCO3A1, NBEAL1, CCDC178, FAHD1, ALG10B

Gene set: RPMI7951
Melanoma cell line (Cancer Dependency Map)
Link: https://depmap.org/portal/cell_line/ACH-000348
